Organism: Homo sapiens
Source: Harmonizome dataset GO Biological Process Annotations 2015
Set type: biological process

Genes (93):
MMP16 ADAMTS14 MMP3 COL1A2 COL4A1 PLA2G1B COL4A3 COL13A1 MMP10 COL18A1 ARG1 MMP11 COL19A1 COL6A1 COL11A2 COL3A1 MMP26 ELANE MMP13 CTSB SERPINH1 ADAM15 COL6A6 ACACA COL14A1
KLK6 TIPARP TRAM2 ADAMTS3 CTSK TUB CTSL PRSS2 CTSS COL23A1 ADAMTS2 COL1A1 COL15A1 COL26A1 MMP14 COL5A1 COL4A6 MMP15 MRC2 PEPD ADAM10 P2RX7 AKR1C3 P3H1 CTSD
MMP12 ACE2 COL25A1 MMP2 ID1 ACE COL2A1 COL16A1 MMP19 COL17A1 TNS2 HIF1A TNXB MMP8 COL6A3 COL4A4 MMP1 COL9A1 COL9A2 ENPEP FURIN COL5A3 ADAM17 COL7A1 COL12A1
ADAM9 COL6A5 MMP27 MMP9 COL9A3 P3H2 COL6A2 COL4A2 COL8A1 MMP20 COL10A1 COL11A1 PRTN3 COL4A5 COL5A2 COL8A2 GHR MMP7

Gene list: multicellular organismal metabolic process
The chemical reactions and pathways in a single multicellular organism that occur at the tissue, organ, or organismal level. These processes, unlike cellular metabolism, can include transport of substances between cells when that transport is required. (Gene Ontology, GO_0044236)
Link: http://amigo.geneontology.org/amigo/term/GO:0044236
